# LINC02482

Organism: Homo sapiens
Source: Enrichr library lncHUB lncRNA Co-Expression
Set type: genes whose expression correlates most with the named gene across public RNA-seq samples
Resource: https://amp.pharm.mssm.edu/lnchub/

Genes (100):
- DALRD3 (DALR anticodon binding domain containing 3)
- EIF4EBP3 (eukaryotic translation initiation factor 4E binding protein 3)
- ZMAT5 (zinc finger matrin-type 5)
- NDUFB7 (NADH:ubiquinone oxidoreductase subunit B7)
- OXLD1 (oxidoreductase like domain containing 1)
- C19orf73 (chromosome 19 open reading frame 73)
- TMEM256 (transmembrane protein 256)
- OCEL1 (occludin/ELL domain containing 1)
- METTL26 (methyltransferase like 26)
- NDUFS8 (NADH:ubiquinone oxidoreductase core subunit S8)
- MRPL41 (mitochondrial ribosomal protein L41)
- VCF2 (VCP nuclear cofactor family member 2)
- UQCRQ (ubiquinol-cytochrome c reductase complex III subunit VII)
- HSCB (HscB mitochondrial iron-sulfur cluster cochaperone)
- NDUFAF8 (NADH:ubiquinone oxidoreductase complex assembly factor 8)
- SCAND1 (SCAN domain containing 1)
- TEX264 (testis expressed 264, ER-phagy receptor)
- GTF2H5 (general transcription factor IIH subunit 5)
- DGCR6L (DiGeorge syndrome critical region gene 6 like)
- ZNHIT1 (zinc finger HIT-type containing 1)
- CCDC159 (coiled-coil domain containing 159)
- PET100 (PET100 cytochrome c oxidase chaperone)
- WDR83OS (WD repeat domain 83 opposite strand)
- SMDT1 (single-pass membrane protein with aspartate rich tail 1)
- CHCHD1 (coiled-coil-helix-coiled-coil-helix domain containing 1)
- SWI5 (SWI5 homologous recombination repair protein)
- ATP5ME (ATP synthase membrane subunit e)
- CUTA (cutA divalent cation tolerance homolog)
- POLR2J (RNA polymerase II subunit J)
- KLHDC9 (kelch domain containing 9)
- BLOC1S4 (biogenesis of lysosomal organelles complex 1 subunit 4)
- PEX39 (peroxisomal biogenesis factor 39)
- IFT43 (intraflagellar transport 43)
- C19orf53 (chromosome 19 open reading frame 53)
- ATP5IF1 (ATP synthase inhibitory factor subunit 1)
- MRPL20 (mitochondrial ribosomal protein L20)
- AURKAIP1 (aurora kinase A interacting protein 1)
- NDUFA7 (NADH:ubiquinone oxidoreductase subunit A7)
- BANF1 (barrier to autointegration nuclear assembly factor 1)
- ARIH2OS (ARIH2 opposite strand lncRNA)
- PARK7 (Parkinsonism associated deglycase)
- ECI1 (enoyl-CoA delta isomerase 1)
- TMEM42 (transmembrane protein 42)
- CCDC142 (coiled-coil domain containing 142)
- C1orf50 (chromosome 1 open reading frame 50)
- SMIM26 (small integral membrane protein 26)
- INO80B-WBP1 (INO80B-WBP1 readthrough (NMD candidate))
- ELOB (elongin B)
- BLOC1S1 (biogenesis of lysosomal organelles complex 1 subunit 1)
- CHCHD5 (coiled-coil-helix-coiled-coil-helix domain containing 5)
- UQCR10 (ubiquinol-cytochrome c reductase, complex III subunit X)
- DNAJC30 (DnaJ heat shock protein family (Hsp40) member C30)
- ZNHIT2 (zinc finger HIT-type containing 2)
- NDUFA3 (NADH:ubiquinone oxidoreductase subunit A3)
- MRPL53 (mitochondrial ribosomal protein L53)
- NPRL2 (NPR2 like, GATOR1 complex subunit)
- ANKRD13C-DT (ANKRD13C divergent transcript)
- TMEM222 (transmembrane protein 222)
- LRTOMT (leucine rich transmembrane and O-methyltransferase domain containing)
- NDUFA13 (NADH:ubiquinone oxidoreductase subunit A13)
- MRPL57 (mitochondrial ribosomal protein L57)
- HDDC3 (HD domain containing 3)
- TMA7 (translation machinery associated 7 homolog)
- PAM16 (presequence translocase associated motor 16)
- BAD (BCL2 associated agonist of cell death)
- HINT2 (histidine triad nucleotide binding protein 2)
- NDUFB10 (NADH:ubiquinone oxidoreductase subunit B10)
- TIMM8B (translocase of inner mitochondrial membrane 8 homolog B)
- C11orf71 (chromosome 11 open reading frame 71)
- FDX2 (ferredoxin 2)
- UQCC3 (ubiquinol-cytochrome c reductase complex assembly factor 3)
- UQCC5 (ubiquinol-cytochrome c reductase complex assembly factor 5)
- NMRAL1 (NmrA like redox sensor 1)
- NDUFA11 (NADH:ubiquinone oxidoreductase subunit A11)
- DPM3 (dolichyl-phosphate mannosyltransferase subunit 3, regulatory)
- ALKBH7 (alkB homolog 7, RNA demethylase)
- TZMP1 (transition zone microprotein 1)
- ZBED11 (zinc finger BED-type containing 11)
- NDUFAF3 (NADH:ubiquinone oxidoreductase complex assembly factor 3)
- SERF2 (small EDRK-rich factor 2)
- MRPS26 (mitochondrial ribosomal protein S26)
- NDUFB1 (NADH:ubiquinone oxidoreductase subunit B1)
- DNAJC4 (DnaJ heat shock protein family (Hsp40) member C4)
- TMEM219 (transmembrane protein 219)
- SURF1 (SURF1 cytochrome c oxidase assembly factor)
- TMEM223 (transmembrane protein 223)
- MDP1 (magnesium dependent phosphatase 1)
- MRPL40 (mitochondrial ribosomal protein L40)
- NDUFA2 (NADH:ubiquinone oxidoreductase subunit A2)
- MYL5 (myosin light chain 5)
- NME3 (NME/NM23 nucleoside diphosphate kinase 3)
- RNF208 (ring finger protein 208)
- NSMCE1 (NSE1 component of SMC5/6 complex)
- FKBP2 (FKBP prolyl isomerase 2)
- TRPT1 (tRNA phosphotransferase 1)
- ENDOG (endonuclease G)
- PHPT1 (phosphohistidine phosphatase 1)
- FMC1 (formation of mitochondrial complex V assembly factor 1)
- WBP1 (WW domain binding protein 1)
- NAA38 (N-alpha-acetyltransferase 38, NatC auxiliary subunit)
